Gene class: Cell line expression cluster 26: Non-specific - Mitochondria & RNA binding
Species: Homo sapiens
Database: Human Protein Atlas

Genes (312):
CEBPZ NOL10 RIF1 MPV17 POLR1B PPARGC1B RAB3GAP1 NUCLEOLIN YWHAQ DEMA1 ETAA1 SLC25A12 SRBD1 FAM117B BZW1 FARSB TIMCC TRAPPC12 PUM2 DNPEP MARCHF7 MRPL53 TSLIG2 TANK DYNLL1
RAB1A TTC27 MRPL30 TGFBRAP1 XRCC5 PPIL3 SEPTIN2 MARS2 DYNC1I2 SP3 FASTKD2 NHEJ1 DCAF17 TPRKB BIRC6 CAMKMT MITD1 DARS1 CAPN10 XPO1 EPC2 KIDINS220 ING5 SCLY PPP3R1
STK16 DBI RBMS1 DHX57 CTDSP1 ACTR3 RANBP2 CCDC88A PRKRA MTERF4 NDUFS1 ERCC3 TIA1 IMMT ZNF638 PAPOLG ACP1 CRIPT HAT1 WDR33 USP40 SUMO1 RPE NDUFAF7 ATP5MK
NCK2 COX5B SLC4A1AP GTF3C3 CARF TRMT61B RNASEH1 TSN FASTKD1 HADHB GIGYF2 ZRANB3 CCT4 YIPF4 SUCLG1 ARL5A COMMD1 MPHOSPH10 VRK2 GPN1 ASNSD1 CHMP3 SGO2 COX7B ITGB1BP1
PLEKHA3 UNC50 AGAP1 TMEM185B C2orf69 GMCL1 GATB PTCD3 TTC21B DGUOK SMYD5 CCDC150 NOP58 TGIF2-RAB5IF GTF3C2 PDCL3 HDLBP COQ10B MBD5 PHOSPHO2 ACVR1 CPSF3 RNF181 HTRA2 DDX18
PPP4R3B MAP3K2 POLR2D C2orf76 RNF25 R3HDM1 SF3B6 ATG9A MTX2 AAMP TAF1B IFT172 GCFC2 PTRHD1 ORC4 CLASP1 ANAPC1 UBXN2A SNRNP200 AMMECR1L WDR43 SNRNP27 TXNDC9 HSPD1 PEX13
GEMIN6 LDAH OSGEPL1 IFT54 NIFK PSMD1 IWS1 STAM2 MRPS9 CLK1 DCTN1 ORC2 PPM1G ACTR1B TMEM14A NAGK PTPN4 C2orf42 TMEM182 TTC31 AGPS ATG4B INO80B SPAST MOB4
NDUFA10 RPIA ACTR2 MRPS5 STAMBP POLR1A STK11IP ENSG00000273155 DPY30 DNAJC10 SNX17 CCDC121 NRBP1 CNNM3 POLE4 OST4 USP37 WDR35 METTL5 ZNG1B PIGF ASXL2 UBR3 MRPL44 STARD7
VMA22 D2HGDH METAP1D COPS9 PGBD4 UBE2F SAP130 MRPL19 ALMS1 HSPE1 TCF20 EIF4E2 PLEKHM3 ANKMY1 PDE6D CNOT11 SCRN3 SSB MMADHC FAM161A ABI2 CCDC142 TMEM177 METTL21A EIF5B
HSPE1-MOB4 CAD BCS1L ATAD2B SF3B1 DNAAF10 METTL8 CCT7 COPS7B COA5 ATF2 NBEAL1 TRIP12 ADCY3 CIRSR ZNF2 CREB1 CALM2 KCTD18 CCDC93 MAIP1 STRN C2orf68 WDR12 ZNF142
MTIF2 MRPL35 RETREG2 USP39 PNO1 WDSUB1 NIF3L1 HS1BP3 SUPT7L PRPF40A PREPL PPP1R7 FBXO11 PSME4 CWC22 SLC30A6 PCBP1 PNKD CEBPZOS PSMD14 WDCP LIPT1 RMND5A ATIC UBXN4
TMEM127 PMS1 SMARCAL1 LRPPRC HADHA MSH2 NDUFB3 AGBL5 OLA1 FOXN2 ATL2 CIAO1 ELMOD3 TTLL4 EIF2B4 PLEKHB2 TSLIG3A APLF HNRNPA3 CHCHD5 ZC3H15 THAP4 STK25 SNRPG ATP5MC3
SIRT4 RTKN FAM168B SMPD4 CUL3 THADA PPIG KCMF1 CNOT9 MEMO1 NUP35 NCKAP1
